Organism: Candida dubliniensis CD36
Source: Gene Ontology annotations
Aspect: biological process
Evidence codes: IEA electronic annotation

Genes annotated directly (3):
- ATG1 (serine/threonine protein kinase): acts upstream of or within, IEA
- CD36_45230 (uncharacterized protein): acts upstream of or within, IEA
- SNX4 (Snx4p): acts upstream of or within, IEA

GO term: mitophagy
The selective autophagy process in which a mitochondrion is degraded by macroautophagy.
Identifier: GO:0000423
Synonyms: macromitophagy
Parent terms: is a autophagy of mitochondrion; is a macroautophagy
